PACS2
Homo sapiens, miEAA, NPInter precursor

microRNAs (3):
- hsa-mir-6838
- hsa-mir-222
- hsa-mir-29c
